microRNA set: regulation of Fas signaling pathway (GO:1902044)
Species: Homo sapiens
Database: miEAA, GO Annotations indirect mature

microRNAs (31):
- hsa-miR-6073
- hsa-miR-218-5p
- hsa-miR-8064
- hsa-miR-4480
- hsa-miR-1229-3p
- hsa-miR-603
- hsa-miR-192-3p
- hsa-miR-26b-5p
- hsa-miR-19a-3p
- hsa-miR-381-3p
- hsa-miR-196a-5p
- hsa-miR-507
- hsa-miR-18a-5p
- hsa-miR-557
- hsa-miR-3934-3p
- hsa-miR-4735-3p
- hsa-miR-877-3p
- hsa-miR-3606-5p
- hsa-miR-18b-5p
- hsa-miR-300
- hsa-miR-19b-3p
- hsa-miR-3907
- hsa-let-7b-5p
- hsa-miR-624-3p
- hsa-miR-3529-3p
- hsa-miR-298
- hsa-miR-615-3p
- hsa-miR-196b-5p
- hsa-miR-3646
- hsa-miR-216b-3p
- hsa-miR-493-3p
